Organism: Danio rerio
Source: Alliance of Genome Resources disease annotations
Evidence codes: IEA electronic annotation

Associated genes (1):
- ndufv2 (NADH:ubiquinone oxidoreductase core subunit V2): implicated via orthology, IEA based on NDUFV2 (Hsa)

Disease: nuclear type mitochondrial complex I deficiency 7
A nuclear type mitochondrial complex I deficiency that has material basis in homozygous or compound heterozygous mutation in the NDUFV2 gene on chromosome 18p11.22.
Identifier: DOID:0112092
Synonyms: MC1DN7; NDUFV2-RELATED CONDITION
Parent terms: is a autosomal recessive disease; is a nuclear type mitochondrial complex I deficiency
